Organism: Homo sapiens
Source: miEAA, miRPathDB GO Biological process mature

microRNAs (1):
hsa-miR-34a-5p

microRNA set: positive regulation of B cell apoptotic process
